ITPase activity
Gallus gallus, Gene Ontology annotations

Catalysis of the reaction: ITP + H2O = IDP + H+ + phosphate.

Identifier: GO:0103023
Parent terms: is a ribonucleoside triphosphate phosphatase activity
Aspect: molecular function
Evidence codes: IEA electronic annotation; ISS sequence or structural similarity

Genes annotated directly (1):
- ENTPD2 (ectonucleoside triphosphate diphosphohydrolase 2): enables, ISS; IEA
